Organism: Homo sapiens
Source: Harmonizome dataset HMDB Metabolites of Enzymes
Set type: metabolite
Association: protein-metabolite associations by manual literature curation
Measurement: association by literature curation

Genes (34):
APOA1, APOA4, APOA5, APOB, APOC3, APOE, CD36, CEL, CES1, CETP, CPT1A, CPT1B, CPT2, DGAT1, DGAT2, LIPA, LIPC, LIPE, LIPF, LIPG, LPL, MGLL, MOGAT1, MOGAT2, MOGAT3,
MTTP, P4HB, PLB1, PNLIP, PNLIPRP1, PNLIPRP2, PNPLA3, PNPLA4, SLC27A1

Set: TG(20:4(5Z,8Z,11Z,14Z)/22:4(7Z,10Z,13Z,16Z)/18:3(9Z,12Z,15Z))
Link: http://www.hmdb.ca/metabolites/HMDB54247
